Organism: Drosophila melanogaster
Source: FlyEnrichr library GO Biological Process GeneRIF Predicted zscore
Set type: genes predicted for the term from their co-expression with genes already linked to it

Genes (57):
- rols (rolling pebbles)
- mirr (mirror)
- Psi (P-element somatic inhibitor)
- tkv (thickveins)
- N (Notch)
- en (engrailed)
- wg (wingless)
- Inx3 (Innexin 3)
- tara (taranis)
- Act5C (Actin 5C)
- Lam (Lamin)
- sinu (sinuous)
- ihog (interference hedgehog)
- Dlish (Dachs ligand with SH3s)
- ec (echinus)
- Nrx-IV (Neurexin IV)
- fz2 (frizzled 2)
- pon (partner of numb)
- Gli (Gliotactin)
- gbb (glass bottom boat)
- robo2 (roundabout 2)
- ed (echinoid)
- Tollo (tollo)
- Wnt5 (Wnt oncogene analog 5)
- Chro (Chromator)
- ogre (optic ganglion reduced)
- fj (four-jointed)
- dlp (dally-like)
- kkv (krotzkopf verkehrt)
- Fas3 (Fasciclin 3)
- ft (fat)
- fz (frizzled)
- sas (stranded at second)
- shg (shotgun)
- Eogt (EGF-domain O-GlcNAc transferase)
- ptc (patched)
- Ser (Serrate)
- rump (rumpelstiltskin)
- nkd (naked cuticle)
- ds (dachsous)
- CBP (sarcoplasmic calcium-binding protein)
- Inx2 (Innexin 2)
- bowl (brother of odd with entrails limited)
- Src42A (Src oncogene at 42A)
- Cad99C (Cadherin 99C)
- grh (grainy head)
- uif (uninflatable)
- ci (cubitus interruptus)
- Delta (delta)
- pzg (putzig)
- esn (espinas)
- mth (methuselah)
- CtBP (C-terminal Binding Protein)
- Egfr (Epidermal growth factor receptor)
- drl (derailed)
- 18w (18 wheeler)
- trn (tartan)

Gene set: wing disc morphogenesis (GO:0007472)
